# aggrephagy (GO:0035973)

Organism: Mus musculus
Source: miEAA, GO Annotations indirect mature

microRNAs (11):
- mmu-miR-669o-3p
- mmu-miR-17-5p
- mmu-miR-669a-3-3p
- mmu-miR-425-5p
- mmu-miR-93-5p
- mmu-miR-669a-3p
- mmu-miR-106a-5p
- mmu-miR-335-3p
- mmu-miR-3105-5p
- mmu-miR-149-5p
- mmu-miR-20a-5p
